GO term: inositol trisphosphate phosphatase activity
Species: Homo sapiens
Database: Gene Ontology annotations
Description: Catalysis of the reaction: myo-inositol trisphosphate + H2O = myo-inositol bisphosphate + phosphate.
Identifier: GO:0046030
Synonyms: IP(3) phosphatase activity; IP3 phosphatase activity
Parent terms: is a inositol phosphate phosphatase activity
Child terms with annotated genes: inositol-polyphosphate 5-phosphatase activity (10); inositol-1,3,4-trisphosphate 4-phosphatase activity (2); inositol-1,3,4-trisphosphate 1-phosphatase activity (1)
Aspect: molecular function
Evidence codes: IBA biological aspect of ancestor; IDA direct assay

Genes annotated directly (3):
- INPP5J (inositol polyphosphate-5-phosphatase J): enables, IBA
- INPP5K (inositol polyphosphate-5-phosphatase K): enables, IDA PMID:10753883; IDA PMID:18573875; IBA
- MINPP1 (multiple inositol-polyphosphate phosphatase 1): enables, IDA PMID:36589890

Further genes annotated to more specific terms (11):
INPP5A, SYNJ1, INPP5D, SYNJ2, INPP4A, OCRL, INPP5B, INPP1, INPPL1, INPP5E, INPP4B
